Compound: Xylocydine
Species: Homo sapiens
Database: Probes & Drugs

Targets (5):
- CCNA1 (cyclin A1): cellular pActivity 7.21
- CCNA2 (cyclin A2): cellular pActivity 7.21
- CCNB1 (cyclin B1): cellular pActivity 8.85
- CDK1 (cyclin dependent kinase 1): cellular pActivity 8.85
- CDK2 (cyclin dependent kinase 2): cellular pActivity 7.21
